# TG(18:2(9Z,12Z)/20:3(5Z,8Z,11Z)/18:4(6Z,9Z,12Z,15Z))

Organism: Homo sapiens
Source: Harmonizome dataset HMDB Metabolites of Enzymes
Set type: metabolite
Association: protein-metabolite associations by manual literature curation
Measurement: association by literature curation

Genes (34):
PLB1, LIPF, CES1, DGAT1, MTTP, PNLIPRP1, CPT1A, PNLIPRP2, APOA1, MGLL, LIPG, PNPLA4, CPT1B, PNPLA3, CETP, APOA5, APOC3, APOB, SLC27A1, LIPA, LIPE, MOGAT3, PNLIP, CEL, CD36,
MOGAT2, DGAT2, APOA4, LPL, APOE, MOGAT1, CPT2, LIPC, P4HB

Link: http://www.hmdb.ca/metabolites/HMDB52585
